Disease: Adenocarcinoma of ampulla of Vater
Species: Homo sapiens
Database: DisGeNET, all sources
UMLS: C1332243
Class: Neoplastic Process

Score 0.3 or more (1):
- VHL (von Hippel-Lindau tumor suppressor)

Score below 0.1, mostly text-mined (14):
- KRAS (KRas proto-oncogene, GTPase)
- CD44 (CD44 molecule (IN blood group))
- CDX2 (caudal type homeobox 2)
- EGFR (epidermal growth factor receptor)
- GNAS (GNAS complex locus)
- KIT (KIT proto-oncogene, receptor tyrosine kinase)
- MUC5AC (mucin 5AC, oligomeric mucus/gel-forming)
- PDGFRA (platelet derived growth factor receptor alpha)
- PTEN (phosphatase and tensin homolog)
- RNASE1 (ribonuclease A family member 1, pancreatic)
- SOX2 (SRY-box transcription factor 2)
- HMGA2 (high mobility group AT-hook 2)
- CPQ (carboxypeptidase Q)
- MIR21 (microRNA 21)
